Cell type: CD8+ T cell, Undefined, Lymphoma
Species: Homo sapiens
Database: CellMarker 2.0
Cell Ontology: CL:0000625
Papers: Chronological genome and single-cell transcriptome integration characterizes the evolutionary process of adult T cell leukemia-lymphoma. Nature communications 2021 (PMID 34376672)
Tissue: Undefined
Condition: Lymphoma

Marker genes (2):
- CD8B (CD8 subunit beta): experiment (PMID 34376672)
- CD3D (CD3 delta subunit of T-cell receptor complex): experiment (PMID 34376672)
